# PD085391

Organism: Homo sapiens
Source: Probes & Drugs

Targets (11):
- HDAC1 (histone deacetylase 1): biochemical pActivity 6.36
- HDAC10 (histone deacetylase 10): biochemical pActivity 6.02
- HDAC11 (histone deacetylase 11): biochemical pActivity 6.26
- HDAC2 (histone deacetylase 2): biochemical pActivity 5.81
- HDAC3 (histone deacetylase 3): biochemical pActivity 6.62
- HDAC4 (histone deacetylase 4): biochemical pActivity 5.9
- HDAC5 (histone deacetylase 5): biochemical pActivity 6.16
- HDAC6 (histone deacetylase 6): biochemical pActivity 8.03
- HDAC7 (histone deacetylase 7): biochemical pActivity 6.12
- HDAC8 (histone deacetylase 8): biochemical pActivity 6.54
- HDAC9 (histone deacetylase 9): biochemical pActivity 5.98
